Disease: Port-Wine Stain
Species: Homo sapiens
Database: Rat Genome Database disease ontology annotations
Description: A vascular malformation of developmental origin characterized pathologically by ectasia of superficial dermal capillaries, and clinically by persistent macular erythema. In the past, port wine stains have frequently been termed capillary hemangiomas, which they are not; unfortunately this confusing practice persists: HEMANGIOMA, CAPILLARY is neoplastic, a port-wine stain is non-neoplastic. Port-wine stains vary in color from fairly pale pink to deep red or purple and in size from a few millimeters to many centimeters in diameter. The face is the most frequently affected site and they are most often unilateral. (From Rook et al., Textbook of Dermatology, 5th ed, p483)
Identifier: DOID:9001616
Synonyms: Nevus Flammeus; Port-Wine Stains
Parent terms: is a Skin Abnormalities
Child terms with annotated genes: familial multiple nevi flammei (4); Capillary Malformation-Arteriovenous Malformation (5)
Evidence codes: EXP inferred from experiment; IAGP association of genotype and phenotype

Genes annotated directly (12):
- AGO4 (argonaute RISC component 4): IAGP from ClinVar PMID:25741868
- ASXL2 (ASXL transcriptional regulator 2): IAGP from ClinVar PMID:27693232
- BCL11B (BCL11 transcription factor B): IAGP from ClinVar
- CELSR1 (cadherin EGF LAG seven-pass G-type receptor 1): IAGP from ClinVar PMID:25741868
- CITED2 (Cbp/p300 interacting transactivator with ED-rich tail 2): IAGP from ClinVar PMID:25741868
- CREBBP (CREB binding lysine acetyltransferase): IAGP from ClinVar
- GNAQ (G protein subunit alpha q): EXP from CTD PMID:23656586; IAGP from ClinVar PMID:23656586
- KAT6A (lysine acetyltransferase 6A): IAGP from ClinVar
- KLHL7 (kelch like family member 7): IAGP from ClinVar PMID:25741868
- RAD51 (RAD51 recombinase): IAGP from ClinVar PMID:25741868
- RASA1 (RAS p21 protein activator 1): EXP from CTD PMID:14639529; IAGP PMID:14639529
- TUBB2B (tubulin beta 2B class IIb): IAGP from ClinVar PMID:22591407

Further genes annotated to more specific terms (6):
CBFB, CCNH, EPHB4, GNA11, PIK3CA, STAMBP
